Organism: Caenorhabditis elegans
Source: WormBase phenotype annotations

Genes whose perturbation gives this phenotype (16):
- C01G5.26: (allele) WBPaper00031962
- eri-3 (Reverse transcriptase domain-containing protein): (allele) WBPaper00027057
- eri-5 (Protein kinase domain-containing protein;Tudor domain-containing protein): (allele) WBPaper00027057
- fog-2 (F-box domain-containing protein): (allele) WBPaper00001037
- gld-1 (Female germline-specific tumor suppressor gld-1): (allele) WBPaper00002113
- mrpl-9 (Large ribosomal subunit protein bL9m): (allele) WBPaper00028730
- prg-1 (Piwi-like protein 1): (allele) WBPaper00031962
- prg-2 (pseudo): (allele) WBPaper00031962
- rpn-10 (26S proteasome non-ATPase regulatory subunit 4): (allele) WBPaper00028730
- spe-12 (uncharacterized protein): (allele) WBPaper00001075
- spe-26 (Spermatocyte protein spe-26): (allele) WB:WBVar00087801
- spe-29 (uncharacterized protein): (allele) WB:WBVar00088041
- spe-4 (Presenilin spe-4): (allele) WBPaper00001612
- spe-48 (UBA domain-containing protein): (allele) WBPaper00001075
- spe-5 (V-type proton ATPase subunit B 2): (allele) WBPaper00040819
- spe-8 (Spermatocyte protein spe-8): (allele) WBPaper00001075

Phenotype: spermatogenesis defective hermaphrodite
Variations that specifically disrupt sperm production in XX hermaphrodites. By contrast, spermatogenesis in XO males remains unaffected.
Identifier: WBPhenotype:0001683
Parent terms: is a spermatogenesis variant
